Disease: familial adenomatous polyposis 2
Species: Rattus norvegicus
Database: Alliance of Genome Resources disease annotations
Description: A familial adenomatous polyposis that has material basis in homozygous or compound heterozygous mutation in the MUTYH gene on chromosome 1p34.
Identifier: DOID:0080410
Synonyms: Colorectal Adenomatous Polyposis, Autosomal Recessive; FAP2; multiple colorectal adenomas, autosomal recessive; mutyh-associated polyposis; MUTYH-related attenuated familial adenomatous polyposis; MUTYH-related attenuated familial polyposis coli
Parent terms: is a familial adenomatous polyposis; is a autosomal recessive disease
Evidence codes: IEA electronic annotation

Associated genes (1):
- Mutyh (mutY DNA glycosylase): implicated via orthology, IEA based on MUTYH (Hsa)
